Organism: Homo sapiens
Source: miEAA, NPInter mature

microRNAs (9):
- hsa-miR-1265
- hsa-miR-542-3p
- hsa-miR-589-3p
- hsa-miR-4252
- hsa-miR-136-3p
- hsa-miR-377-3p
- hsa-miR-3065-3p
- hsa-miR-769-3p
- hsa-miR-513b-5p

microRNA set: FBXO45
